# lysophospholipid acyltransferase activity

Organism: Xenopus tropicalis
Source: Gene Ontology annotations
Aspect: molecular function
Evidence codes: IBA biological aspect of ancestor

Catalysis of the transfer of acyl groups from an acyl-CoA to a lysophospholipid.

Genes annotated directly (2):
- lpcat3 (lysophosphatidylcholine acyltransferase 3): enables, IBA
- mboat7 (membrane bound O-acyltransferase domain containing 7): enables, IBA

Further genes annotated to more specific terms (12):
abhd4, abhd5, abhd8, agpat1, agpat2, agpat3, agpat4, agpat5, lclat1, lpcat1, lpcat2, lpcat4

Identifier: GO:0071617
Parent terms: is a acyltransferase activity, transferring groups other than amino-acyl groups
Child terms with annotated genes: lysophosphatidic acid acyltransferase activity (12)
